Organism: Escherichia coli K-12
Source: Gene Ontology annotations
Aspect: molecular function
Evidence codes: IBA biological aspect of ancestor; IDA direct assay; IEA electronic annotation

Genes annotated directly (1):
- glgA (glycogen synthase): enables, IDA PMID:8226921; IEA; IBA

GO term: alpha-1,4-glucan glucosyltransferase (ADP-glucose donor) activity
Catalysis of the reaction: [(1->4)-alpha-D-glucosyl](n) + ADP-alpha-D-glucose = [(1->4)-alpha-D-glucosyl](n+1) + ADP + H+.
Identifier: GO:0009011
Synonyms: adenosine diphosphate glucose-starch glucosyltransferase activity; adenosine diphosphoglucose-starch glucosyltransferase activity; ADP-glucose transglucosylase activity; ADP-glucose:1,4-alpha-D-glucan 4-alpha-D-glucosyltransferase activity; ADPG starch synthetase activity; ADPG-starch glucosyltransferase activity
Parent terms: is a alpha-1,4-glucan glucosyltransferase (NDP-glucose donor) activity
